Organism: Danio rerio
Source: Gene Ontology annotations
Aspect: molecular function
Evidence codes: IEA electronic annotation

Genes annotated directly (1):
- ggps1 (geranylgeranyl diphosphate synthase 1): enables, IEA

GO term: dimethylallyltranstransferase activity
Catalysis of the reaction: dimethylallyl diphosphate + isopentenyl diphosphate = (2E)-geranyl diphosphate + diphosphate.
Identifier: GO:0004161
Synonyms: dimethylallyltransferase activity; geranyl diphosphate synthase activity
Parent terms: is a prenyl diphosphate synthase activity
